Organism: Rattus norvegicus
Source: miEAA, miRWalk GO mature

microRNAs (1):
- rno-miR-494-3p

microRNA set: GO0003149 membranous septum morphogenesis
